Organism: Homo sapiens
Source: miEAA, miRTarBase mature

microRNAs (1):
- hsa-miR-186-5p

microRNA set: SAT2
